# P05917 Opioid proopiomelanocortin pathway

Organism: Mus musculus
Source: miEAA, miRWalk Pathways mature

microRNAs (3):
- mmu-miR-24-3p
- mmu-miR-124-3p
- mmu-miR-425-5p
